Orf virus ORF099 Holliday junction resolvase
Homo sapiens, Enrichr library Virus-Host PPI P-HIPSTer 2020

Set type: human proteins that interact, or are predicted to interact, with a virus or viral protein
Resource: http://phipster.org/

Genes (18):
- BRCA1 (BRCA1 DNA repair associated)
- YWHAZ (tyrosine 3-monooxygenase/tryptophan 5-monooxygenase activation protein zeta)
- CD8A (CD8 subunit alpha)
- STAT1 (signal transducer and activator of transcription 1)
- YWHAE (tyrosine 3-monooxygenase/tryptophan 5-monooxygenase activation protein epsilon)
- GRB2 (growth factor receptor bound protein 2)
- STAT3 (signal transducer and activator of transcription 3)
- YWHAG (tyrosine 3-monooxygenase/tryptophan 5-monooxygenase activation protein gamma)
- YWHAB (tyrosine 3-monooxygenase/tryptophan 5-monooxygenase activation protein beta)
- BAG3 (BAG cochaperone 3)
- CSNK2A1 (casein kinase 2 alpha 1)
- YWHAQ (tyrosine 3-monooxygenase/tryptophan 5-monooxygenase activation protein theta)
- SFN (stratifin)
- CTNNB1 (catenin beta 1)
- HSPA4 (heat shock protein family A (Hsp70) member 4)
- SRC (SRC proto-oncogene, non-receptor tyrosine kinase)
- ACOT13 (acyl-CoA thioesterase 13)
- YWHAH (tyrosine 3-monooxygenase/tryptophan 5-monooxygenase activation protein eta)
